Disease: Pick's disease
Species: Caenorhabditis elegans
Database: Alliance of Genome Resources disease annotations
Description: A frontotemporal dementia that is characterized by a spectrum of neuropsychiatric symptoms ranging from those that affect the patient's personality to those that cause a decline in cognitive function.
Identifier: DOID:11870
Synonyms: circumscribed lobar atrophy of the brain; circumscribed lobar brain atrophy; dementia in Pick's disease; dementia with lobar atrophy and neuronal cytoplasmic inclusions; Lobar Atrophy (Brain); Lobar Atrophy Of Brain
Parent terms: is a frontotemporal dementia
Evidence codes: IEA electronic annotation

Associated genes (10):
- atf-7 (Transcription factor atf-7): marker via orthology, IEA based on ATF2 (Hsa)
- ben-1 (Tubulin beta chain): implicated via orthology, IEA based on TUB2 (Sce)
- mec-7 (Tubulin beta-1 chain): implicated via orthology, IEA based on TUB2 (Sce)
- ptl-1 (Microtubule-associated protein): implicated via orthology, IEA based on tau (Dme)
- sek-1 (Dual specificity mitogen-activated protein kinase kinase sek-1): implicated via orthology, IEA based on MAP2K6 (Hsa)
- sel-12 (Presenilin sel-12): implicated via orthology, IEA based on PSEN1 (Hsa)
- tbb-1 (Tubulin beta chain): implicated via orthology, IEA based on TUB2 (Sce)
- tbb-2 (Tubulin beta-2 chain): implicated via orthology, IEA based on TUB2 (Sce)
- tbb-4 (Tubulin beta-4 chain): implicated via orthology, IEA based on TUB2 (Sce)
- tdp-1 (Tar DNA-binding protein homolog 1): marker via orthology, IEA based on TARDBP (Hsa)
